SRRT
Homo sapiens, miEAA, miRTarBase mature

microRNAs (22):
- hsa-miR-4700-3p
- hsa-miR-624-3p
- hsa-miR-30c-1-3p
- hsa-miR-6744-5p
- hsa-miR-3169
- hsa-miR-1255a
- hsa-miR-1255b-5p
- hsa-miR-1914-5p
- hsa-miR-6882-5p
- hsa-miR-1246
- hsa-miR-4740-5p
- hsa-miR-1197
- hsa-miR-196b-5p
- hsa-miR-222-3p
- hsa-miR-24-3p
- hsa-miR-196a-5p
- hsa-miR-3682-3p
- hsa-miR-218-5p
- hsa-miR-376b-3p
- hsa-miR-6857-3p
- hsa-miR-376a-3p
- hsa-miR-92a-3p
